# regulation of gene expression epigenetic

Organism: Homo sapiens
Source: miEAA, miRPathDB GO Biological process mature

microRNAs (87):
- hsa-miR-449a
- hsa-miR-125b-5p
- hsa-miR-21-5p
- hsa-let-7a-5p
- hsa-miR-323a-3p
- hsa-miR-107
- hsa-miR-744-5p
- hsa-miR-149-5p
- hsa-miR-196b-5p
- hsa-miR-96-5p
- hsa-miR-1-3p
- hsa-miR-92a-3p
- hsa-miR-34a-3p
- hsa-miR-145-5p
- hsa-miR-29b-3p
- hsa-miR-652-3p
- hsa-miR-454-3p
- hsa-let-7e-5p
- hsa-miR-200b-3p
- hsa-miR-300
- hsa-miR-15b-5p
- hsa-miR-194-5p
- hsa-miR-30a-5p
- hsa-miR-152-3p
- hsa-miR-19a-3p
- hsa-miR-101-3p
- hsa-miR-195-5p
- hsa-miR-153-3p
- hsa-miR-200c-3p
- hsa-miR-29a-3p
- hsa-miR-125a-5p
- hsa-miR-148a-3p
- hsa-miR-100-5p
- hsa-miR-324-5p
- hsa-miR-19b-3p
- hsa-miR-222-3p
- hsa-miR-3678-3p
- hsa-miR-16-5p
- hsa-miR-130a-3p
- hsa-miR-548e-5p
- hsa-miR-218-5p
- hsa-miR-505-3p
- hsa-miR-30d-5p
- hsa-miR-675-5p
- hsa-miR-424-5p
- hsa-miR-186-5p
- hsa-miR-29c-3p
- hsa-miR-130b-3p
- hsa-let-7c-5p
- hsa-miR-144-3p
- hsa-miR-615-3p
- hsa-miR-17-5p
- hsa-miR-103a-3p
- hsa-miR-214-3p
- hsa-miR-93-5p
- hsa-miR-429
- hsa-miR-15a-5p
- hsa-miR-181a-5p
- hsa-let-7b-5p
- hsa-miR-203a-3p
- hsa-miR-22-3p
- hsa-miR-31-3p
- hsa-miR-3973
- hsa-miR-181b-5p
- hsa-miR-223-3p
- hsa-miR-421
- hsa-miR-200a-3p
- hsa-miR-155-5p
- hsa-miR-423-3p
- hsa-miR-212-3p
- hsa-miR-505-5p
- hsa-miR-574-3p
- hsa-miR-26a-5p
- hsa-miR-138-5p
- hsa-miR-20a-5p
- hsa-miR-497-5p
- hsa-miR-34c-5p
- hsa-miR-9-5p
- hsa-miR-221-3p
- hsa-miR-23a-3p
- hsa-miR-484
- hsa-miR-18a-3p
- hsa-miR-30c-5p
- hsa-miR-34a-5p
- hsa-miR-27a-3p
- hsa-miR-193b-3p
- hsa-miR-29b-1-5p
